FPL 55712
Homo sapiens, Probes & Drugs

Targets (8):
- ALOX5 (arachidonate 5-lipoxygenase): biochemical pActivity 6.29; cellular pActivity 4.68
- CYSLTR1 (cysteinyl leukotriene receptor 1): biochemical pActivity 5.4
- CYSLTR2 (cysteinyl leukotriene receptor 2): biochemical pActivity 6.14
- HPGD (15-hydroxyprostaglandin dehydrogenase): biochemical pActivity 4.75
- MAPT (microtubule associated protein tau): biochemical pActivity 4.55
- PDE1A (phosphodiesterase 1A): biochemical pActivity 4.4
- PDE5A (phosphodiesterase 5A): biochemical pActivity 5.8
- TBXAS1 (thromboxane A synthase 1): biochemical pActivity 5.0
